Organism: Rattus norvegicus
Source: Rat Genome Database disease ontology annotations
Evidence codes: ISO sequence orthology

Genes annotated directly (1):
- Sod2 (superoxide dismutase 2): ISO PMID:15337840

Further genes annotated to more specific terms (217):
Ace, Ace2, Ache, Adam17, Adrb2, Aif1, Aldh1a1, Aldoc, Apoe, App, Aqp4, Atf4, Atf6, Atm, Bace1, Bax, Bche, Bcl3, Bdnf, Becn1, C3, C9, Calca, Calcr, Camk2n1,
Camp, Casp3, Casp9, Cast, Ccl2, Ccl5, Ccr1, Ccr2, Ccr5, Cd209a, Cd274, Cd36, Cd40, Cd40lg, Cd44, Cd46, Cd59b, Cd59b<em1Ask>, Cd68, Cdk5, Cebpa, Cfp, Chi3l1, Chia, Chit1,
Clec12a, Cnp, Col4a1, Cped1, Cr2, Crp, Ctla4, Ctss, Cx3cl1, Cx3cr1, Cxcl1, Cysltr1, Cysltr2, Ddit3, Dock8, E2f1, Eif2a, Eif2ak2, Fcgr2a, Fcgr3a, Flna, Foxp3, Galc, Gdnf, Gfap,
Gja1, Gjb6, Gria1, Grin2a, Gucy1b1, Hnrnpa1, Ido1, Ifih1, Ifnar1, Ifngr1, Ifnl1, Igf1, Il16, Il18, Il1a, Il1b, Il1rl1, Il21, Il21r, Il27, Il33, Il4r, Il5, Il6, Ina,
Irak4, Irf3, Irf5, Irf7, Irf9, Itgam, Jak2, Jak3, Klrc2, Klrk1, Krt73, Lcn2, Lgals3, Lgals9, Lta, Mag, Mapt, Marco, Mavs, Mbl2, Mbp, Mfn1, Mif, Mir146a, Mmp13,
Mmp2, Mmp9, Mobp, Mog, Msl3l2, Mt3, Ncr1, Ndufa8, Nefh, Nefl, Negr1, Nfkb1, Nfkb2, Ngf, Nod2, Notch1, Nrg1, Ntf3, Ntrk2, Ntrk3, Olig2, Oprm1, Palb2, Parg, Parp1,
Pdcd1, Pdia3, Pik3cg, Plat, Plau, Plaur, Poldip2, Ppia, Prkaa2, Prnp, Ptgs1, Ptgs2, Pvr, Rela, Rfc1, Rig1, Ripk3, Rnasel, RT1-Ba, RT1-Bb, RT1-Db1, RT1-Hb-ps1, S100b, Sash3, Selp,
Serpina3m, Serpina3n, Serping1, Sh2d1a, Slc11a1, Slc13a3, Slc6a4, Snca, Snora16b, Snora31, Sod1, Spp1, Srd5a3, Stat1, Stat2, Stat3, Stat4, Sting1, Stx1a, Tbk1, Tcf20, Ticam1, Tlr2, Tlr3, Tlr4,
Tlr7, Tlr9, Tnf, Tnfrsf18, Tnfrsf1b, Traf3, Trem1, Trem2, Tubb2a, Tyrobp, Unc93b1, Vps37a, Vwf, Was, Xbp1, Ywhag, Zeb1

Disease: Central Nervous System Infections
Pathogenic infections of the brain, spinal cord, and meninges. DNA VIRUS INFECTIONS; RNA VIRUS INFECTIONS; BACTERIAL INFECTIONS; MYCOPLASMA INFECTIONS; SPIROCHAETALES INFECTIONS; fungal infections; PROTOZOAN INFECTIONS; HELMINTHIASIS; and PRION DISEASES may involve the central nervous system as a primary or secondary process.
Identifier: DOID:9000025
Synonyms: Central Nervous System Infection
Parent terms: is a central nervous system disease; is a Bacterial Infections and Mycoses
Child terms with annotated genes: meningoencephalitis (7); myelitis (31); borna disease (24); prion disease (53); Central Nervous System Fungal Infections (3); Central Nervous System Bacterial Infections (48); Central Nervous System Viral Diseases (81); Infectious Encephalitis (64); Central Nervous System Parasitic Infections (20); Brain Abscess (3)
